SPEG (striated muscle enriched protein kinase)
Homo sapiens, KEA3, STRING library

Content: functional partners from STRING

Associated proteins (1132):
CCNB1IP1, PLEKHG7, PRMT1, KMT2D, CETN1, PLD1, MYO1F, HIBCH, TBCD, EHBP1, HSF1, ARL4A, KCTD11, ALS2CL, OR2B2, EHD3, EPS15, TECTA, PPP4C, KLHL36, RABGEF1, YWHAE, TPM1, HOXC4, ARL4D,
MICALL1, TCAP, MAGI3, KLHL38, PLEC, RAD17, PLEKHH3, DNM2, MB, OBSL1, CABP2, YWHAZ, CAPN1, ARF3, CPLANE2, SYNPO2, MAFF, TNNC2, PPP3R1, UBLCP1, VWA7, CMYA5, RAB41, DRC8, ALPK1,
C1GALT1C1, NDUFA9, NTNG2, NSF, PITPNB, FBXW7, POSTN, TRIM17, PEAR1, STK40, CSRP1, PTK7, CACNA1H, SAT1, LIN9, TAGLN2, ARL5C, ATP1A2, DRP2, ATP12A, PRDX3, MYO6, SYNPO2L, XIRP2, CLTCL1,
INS, PLD2, VAMP4, AACS, SMPX, EXOC1, EGFLAM, SNAP25, TNNI2, LAMC1, CTDP1, MYH11, PML, LRGUK, RPS6KC1, ENC1, GMPPA, CADPS, PRDX2, IP6K3, DAG1, RAD54L, REM1, CALML3, RHOH,
CDC25C, SUSD2, SCGN, SOS2, EFCAB6, ASPM, CTBP2, ANKRD49, CETN3, MYH3, PALD1, RASL11A, FN1, SPOPL, BPNT2, PNMA8B, EHBP1L1, FBLN2, RABL2B, ACTRT3, MUC1, YWHAG, ATG4C, TRAF7, PPEF2,
CDC42BPG, KBTBD4, MAPK1, SPO11, NAP1L4, SLC25A5, OTOF, PLS3, SLC2A13, TTBK2, TDRD5, ENPP3, PAXIP1, MYLK, ARL15, MYH1, STMN1, VCX2, NPTN, HMCN1, SMARCA1, APP, PLEKHG4B, ARL8B, TRIP13,
RAB6A, RAP2C, RNF17, KCNIP4, CTDSPL2, BRMS1L, MYCN, CHP2, HTR5A, BPIFB2, MYO1D, MSRB1, IGSF6, CHODL, CAT, GDPD4, NDUFV2, DYNLT3, CTSB, NCALD, RSPH3, SND1, PLG, MAN1A1, ACOT1,
MAPK6, OCM, YWHAH, CORO2B, CTDSP2, C16orf96, TESC, PDHA1, NGRN, ARRDC2, MAPK13, MAG, SP140L, UTRN, SMARCA2, PLEKHG5, ERBB2, DCLK1, KLHL34, SPOCK3, EFCAB7, TRIM72, ACTL6B, PPP5D1P, EFCAB8,
EEF1A2, REM2, POTEI, KLHL23, PPP3CB, MAPK8IP1, HRAS, ZNF22, RADIL, MICALL2, PTPRT, RERGL, PITRM1, PVALB, NAP1L2, PPP1R12B, RAB2B, KLHL22, GDF15, ASB12, MEF2A, DIRAS1, PPP1R27, ABL2, TRIM47,
SLC2A8, EEF1E1, SYN1, ACTG1, OR8D1, ACTR3B, CTDSPL, ZAP70, RRAS2, MYL5, RACGAP1, MYH2, GAS2, PTF1A, KLHL13, EFCAB13, RHOQ, KBTBD8, CIB1, RAB39A, TRIM23, CBX8, JPH2, CNN2, PARVA,
KCNMA1, DIRAS2, RDH11, RALB, CHPF2, PSMD10, UNC45B, CFL2, ARF4, STAC2, RAB11B, RTN4, FBXW8, RYR1, SLC4A3, ALDH9A1, CDC25B, ACHE, KCNIP3, ACTR8, KBTBD12, CPLX1, MFAP4, IQCB1, BTBD3,
GAK, TTC22, MMRN1, ARHGEF17, ARHGEF25, SAR1A, OSBP, POTEH, MAP2K2, VAMP2, PLEKHG2, CNN1, ASPG, PHEX, MYL7, RAP1GDS1, SPTB, ARL3, NRAP, ATG4B, GLUL, BTBD1, SPTBN2, SMARCA4, RIT2,
RHBDL3, NUCLEOLIN, TNNC1, CHD9, ARRDC4, TPM3, CELF4, DES, NAP1L3, MYOM2, ARRDC5, KRAS, PSMD2, HMCN2, NGEF, INHA, GRIA3, RYR3, RAC3, ALB, MAPK3, EFCAB3, POTED, STX10, CD109,
KLHL35, MYO1E, HSF4, RCVRN, ADGRE5, SRF, CACNA1G, CALML6, SFN, PGK1, PPP2CB, ACTR10, ABL1, MUS81, SPTBN4, RIT1, VSNL1, ARL13B, IP6K1, CDC25A, ECEL1, MAGEL2, AKR1C4, SORBS1, RAB4B,
SYK, HAP1, SYN3, LRRK2, PSME4, BTBD18, ACTL8, KLK3, CLPTM1, GLIS1, ANKRD1, VWA8, ATP2A1, ATG4A, FBXW10B, PPP1R12C, MYO9B, CRIP2, TDRD6, GAN, ALG14, FBXO16, ARL11, RHOD, CALM2,
RRAS, EVPLL, HTATIP2, SYN2, BSN, KCTD5, MAP2K1, STX8, MEF2D, NCS1, TNS1, MYO19, DCLK2, LAG3, LDB3, ATAT1, CD22, RALA, ACAA1, HAO1, CFP, ASGR2, LAMA1, OSBPL6, PTPRK,
AGFG1, CA4, SPOP, LY75, CABP5, NTNG1, MYL6, CIB2, MAPK7, BDH2, RBCK1, ANKZF1, HELLS, CTNNAL1, NES, ATP2C1, MRM1, NEO1, PDIA2, ESS2, LGSN, VPS41, ACTA2, POGLUT3, TEF,
CAMKK2, AQP4, WDR86, ATG4D, MYL2, KLHL41, ATP4A, ARL6, CHST12, RNF112, KLHL31, SYMPK, EPHA10, ARL4C, CALB1, F2, TGM6, VAMP1, ACTN1, SREBF1, ACTRT1, ARHGEF40, ATP2B2, SPTBN1, RAC2,
PTPRU, GRIK3, ARHGEF39, MYLK4, ANK2, KLHL1, DLG4, PRDX1, MEGF11, MIEF1, MICAL2, RAB25, CNN3, RYR2, DNAJC27, CABP4, PDLIM7, RIMS2, APOBEC2, MCF2L2, LGALS3BP, RASIP1, ATP1A3, ACTL7B, PRKACB,
HSFX2, PASK, CTBP1, FER1L6, TRIM71, H3-7, POTEM, SMTNL2, PRKACA, DLG2, RHOBTB3, YWHAQ, CBX6, SYNRG, CAMK1, ARL10, SYNE1, RND2, GRIK2, TAGLN, HFE, KCNIP1, MMUT, KLHL30, MYBPC2,
CLMN, RRAD, MYL12B, SAR1B, PSMC3IP, TNNT3, OIT3, RUNDC1, RHOC, MAP2K5, PPP5C, COL11A2, DCAF13, TWF2, FRMPD4, GMEB1, ARHGEF4, VAMP5, PYROXD1, RHOF, MYH15, MAPK8IP2, FNDC3A, MYL3, TSPAN11,
PSMC3, GNB3, SHC2, ACTL9, TPM2, HSP90AA1, TNF, SEMA3E, MYH8, CSRP3, DNPEP, ECT2L, KLHL27, CFL1, KLHL10, FLII, ELN, KLHL8, ARL5B, GRB14, IL4I1, PPP1CA, TDRD7, SLC28A1, ARL5A,
PPP1CC, MTMR14, PPP3R2, VCL, ARL16, CELF5, CABP1, ATP2A3, LIMA1, GRID1, ACTA1, MYH10, HSPA12A, HPCA, SH3RF3, PAM, PDXP, TLN1, GPN2, CTDSP1, PBK, TNNI1, LRRC2, ADARB2, MYL9,
DYTN, RAB6B, PERM1, HPGD, PTPRN2, NR3C2, MEST, RASL10A, TANC2, DSTN, ZNF628, MYL11, LAMA2, POTEF, ACTC1, CLTC, FASTK, ARL1, PPL, RPS13, ARL8A, CAP2, MYO15A, ATP1A1, ACTL7A,
DNMBP, GSTT2B, NEB, PLEKHG4, KEAP1, MYOZ2, RCAN2, LANCL1, CDC7, AMPH, MLIP, VAPB, RHEB, DMD, SLC25A4, KLHL12, RIPK4, SIGLEC1, CPED1, ACTR3, SLC16A2, USP32, VEGFA, GAS2L2, CALML4,
PTPRQ, RASL12, ACTG2, TRIM46, CETN2, GAPDHS, DST, MARS1, CHRNB1, DIRAS3, DDX53, NR4A1, ITM2B, PPP3CC, KCNIP2, BTBD6, RPLP0, GRIA2, PPEF1, CHP1, PTPRF, PTPN3, NAPSA, KBTBD2, KIF14,
RHOV, FGG, DMPK, GBE1, EVPL, VWF, CFAP65, MAPK14, GPD2, COBLL1, BRSK1, KLHL3, MAPK11, ATP2B3, ASIC4, DKK3, RND1, HSFX1, POTEE, WFIKKN2, TTN, RASL10B, ACTRT2, CALN1, LMOD1,
SPTBN5, POTEJ, RAB14, ANKHD1, DCTN3, CIT, RNF208, MARCHF4, ASB16, MYO9A, RAP2B, LAMC3, GAS2L3, CALML5, ARRDC3, CAMK1D, SRL, A1BG-AS1, HPCAL1, GPSM2, CRIP3, CALM1, HBS1L, ATP2A2, GAS2L1,
CLASP1, MYL4, SMTN, DUSP22, RHOT1, PPP1R12A, HMGCR, DNAJC6, CLNS1A, RAC1, PRDM10, GART, POU6F1, MAPK15, MYO5B, MYO7A, ERAS, GUCA1C, GUCA1A, MYL10, RWDD2B, ARF1, MYO10, CHRND, ATP2C2,
INSRR, GRIN1, MYO1G, KLHL18, CLGN, ACAN, CPB1, PACS2, POGZ, TRIM3, MYO5C, YWHAB, MYO1A, SLC12A8, NCAPD3, HPCAL4, PAN3, MYO7B, RASD1, KALRN, LMNB2, RASGRF2, STK17B, KLHL26, ARRDC1,
TUB, ARHGEF15, KLHL7, SPECC1L, ACCSL, TRIM63, SUMF2, GPD1L, ACTB, KBTBD3, MYO1H, PATJ, RASL11B, CAMKK1, ZNF142, RAB2A, KLHL40, BMI1, KLHL28, RAB12, MYL1, MYOT, EFCAB9, RAD1, GLB1L,
CHPF, KLHL17, PSMD3, TRAK1, APLP2, PPP3CA, SMTNL1, NUAK1, RGS8, ACTN4, RHO, TPI1, POTEG, MICU2, MIB2, GRIA1, APLP1, MT-CO2, RIMS4, RAP2A, CAPZB, TTC21B, OSBPL3, KLHL14, PRDX4,
SLC2A12, GEM, BCHE, PLS1, RAD54B, MMS19, STX6, DLG5, ACTR2, MYO5A, ARL9, RAB39B, ACTN3, RAB42, DYNLT1, DYSF, CCIN, PPP6C, SWAP70, SYNE2, POLR2A, ATP13A1, OBSCN, SLC25A6, AIF1L,
MYL12A, FLNC, ST20, LMOD2, IVNS1ABP, SERPINA11, NBR1, CIB3, EPS15L1, PRKN, TRAK2, TIMM50, MYL6B, ARL14, EEF1G, GAPDH, MICAL3, GRIA4, LCP1, NAP1L5, COX7A1, RAB4A, LONRF2, POLR2B, RIMS3,
RNASEL, MYO18A, MYH9, BFAR, ALKBH5, NBPF12, BRD1, ARF5, SPATA21, KLHL21, CTSF, TLN2, PYROXD2, KLF6, ACTL6A, EGFR, ESYT1, HOXB4, FAM24B, MON1B, GSPT1, HORMAD1, FBXW9, RND3, CUL7,
PGK2, ACTN2, ATP1A4, PNCK, MYH6, SPMIP8, CIB4, SNAP29, AHNAK, TDRD1, SLCO5A1, TRIM55, SLC46A1, HSPG2, UBR5, NECTIN3, MEGF10, NCAPG2, IPO5, CHD8, TSPAN3, CASQ2, CALM3, CCDC78, SACS,
EFCAB11, EPPK1, NAP1L1, CSRP2, TSPAN6, BRD3, CHD5, ZNF300, EEF1A1, EGFL8, LMOD3, SCX, RAP1A, CHD1L, AIF1, PLA2G15, RAB11A, ACTR3C, POTEC, MAD1L1, C9, NUB1, RABL2A, RERG, ROCK1,
PLN, PCLO, MTM1, IL6, SLC28A2, KMT2B, CDC42, PPP2CA, NUDT2, POTEB2, LMNA, CRIP1, TRIM7, RHOG, CLXN, OSBPL7, TNNI3, TFRC, SLC11A1, OR10G9, FER1L5, TRPA1, CLHC1, STK17A, RAB6C,
MYBPC1, HSPB3, ARL17A, AZIN2, GPD1, MICAL1, LRG1, ASRGL1, FLNA, KLHL4, SHANK1, SLC2A6, EHD2, RAD50, DAAM2, KLHL2, ACCS, SOS1, FGD3, PYDC1, COL11A1, BTAF1, CALB2, CABP7, RHOJ,
MACF1, SPAG16, MPP2, KLHL9, RAD51C, ANK1, CHD7, TPM4, ESYT2, CADPS2, UNC45A, SHANK2, LYN, EEF2, MYH4, TDRD15, KLHL15, ADA, DSP, MRAS, USH2A, PTPRN, MYH7, CORO6, RHOB,
RHOT2, TXNIP, MYH14, MYO1B, DTNBP1, MEF2C, ARL17B, RASD2, MAP1A, FSD1, SUOX, TNNT2, TMEM106B, GTF2F1, SEZ6L2, ACTBL2, NWD2, LAMB2, PTPRS, NWD1, CELF3, SVEP1, TRDN, MYH13, ARFGAP1,
SPECC1, CAV3, TRIO, SMARCA5, FLNB, PRRC2A, LOC102724560, MAPK4, GSPT2, ZNF710, PDP2, BRPF1, LIMD2, ABCB1, TRIM2, OPALIN, TANC1, BTBD17, MAPK12, MYLK3, KLHL25, RHOA, MYO1C, HORMAD2, SLC38A11,
MEF2B, PTPRM, ATR, SNED1, CTDNEP1, IP6K2, RAP1B, FBXW10, RHOBTB1, SLC11A2, NAP1L6P, RHOBTB2, LASP1, HSF2, PDP1, SREBF2, VAMP3, SHARPIN, PTPN4, TNNT1, KLHL5, GNS, ACTL10, RIMS1, MYO16,
GABRQ, NECTIN1, FOLH1, TRIM54, MYO3A, FSD2, COPB1, ITSN1, AHSG, ACTR1B, OSBP2, ACTR1A, BRPF3, SYNM, SMYD1, BTBD2, KLHL24, FBXO24, DMC1, ANKRD17, VAMP8, OCM2, MYO3B, SLC2A10, KLHL29,
XIRP1, ASB2, LAMB1, B4GALNT2, PPP1CB, ROCK2, ASB15, KLHL20, KLHL6, VARS1, MYH7B, ARF6, CASKIN1, RABAC1, RHOU, GUCA1B, MCF2L, PLEKHM3, SLC26A4, FBXW2, GRIK5, ERMAP, NRAS, SCTR, FGA,
RHEBL1, EBP, MIB1, ARHGEF1, MYOF, TRIM16L, MYO18B
